# Inh L1 Lamp5 Pvrl2 (id:269)

Organism: Homo sapiens
Source: Enrichr library HuBMAP ASCT plus B augmented w RNAseq Coexpression
Set type: marker genes of a cell type
Resource: https://hubmapconsortium.github.io/ccf-asct-reporter/

Genes (102):
- ST8SIA3 (ST8 alpha-N-acetyl-neuraminide alpha-2,8-sialyltransferase 3)
- PHYHIPL (phytanoyl-CoA 2-hydroxylase interacting protein like)
- FRMPD4 (FERM and PDZ domain containing 4)
- STMN2 (stathmin 2)
- KIF1B (kinesin family member 1B)
- GRM3 (glutamate metabotropic receptor 3)
- ACTL6B (actin like 6B)
- RBFOX1 (RNA binding fox-1 homolog 1)
- DUSP26 (dual specificity phosphatase 26)
- KCNA4 (potassium voltage-gated channel subfamily A member 4)
- ADCY8 (adenylate cyclase 8)
- GRIA2 (glutamate ionotropic receptor AMPA type subunit 2)
- C11orf87 (chromosome 11 open reading frame 87)
- SNAP25 (synaptosome associated protein 25)
- CBLN4 (cerebellin 4 precursor)
- SNAP91 (synaptosome associated protein 91)
- ATP1A2 (ATPase Na+/K+ transporting subunit alpha 2)
- FAM13C (family with sequence similarity 13 member C)
- LRRC4C (leucine rich repeat containing 4C)
- RAPGEF4 (Rap guanine nucleotide exchange factor 4)
- KIF5A (kinesin family member 5A)
- ZDHHC22 (zDHHC palmitoyltransferase 22)
- ADGRA1 (adhesion G protein-coupled receptor A1)
- ASTN1 (astrotactin 1)
- KCTD16 (potassium channel tetramerization domain containing 16)
- PLPPR4 (phospholipid phosphatase related 4)
- MAP1B (microtubule associated protein 1B)
- ERC2 (ELKS/RAB6-interacting/CAST family member 2)
- PAK5 (p21 (RAC1) activated kinase 5)
- SPHKAP (SPHK1 interactor, AKAP domain containing)
- AQP4 (aquaporin 4)
- CAMK2A (calcium/calmodulin dependent protein kinase II alpha)
- CA10 (carbonic anhydrase 10 (inactive))
- SLC35F1 (solute carrier family 35 member F1)
- SLITRK1 (SLIT and NTRK like family member 1)
- PLPPR5 (phospholipid phosphatase related 5)
- ANK2 (ankyrin 2)
- GRM5 (glutamate metabotropic receptor 5)
- FAT3 (FAT atypical cadherin 3)
- TMEM179 (transmembrane protein 179)
- ZNF536 (zinc finger protein 536)
- NCAN (neurocan)
- ADGRL3 (adhesion G protein-coupled receptor L3)
- PPFIA2 (PPFI scaffold protein A2)
- SLC6A1 (solute carrier family 6 member 1)
- LRP1B (LDL receptor related protein 1B)
- PURG (purine rich element binding protein G)
- HMGCLL1 (3-hydroxy-3-methylglutaryl-CoA lyase like 1)
- TMEM196 (transmembrane protein 196)
- LRRTM3 (leucine rich repeat transmembrane neuronal 3)
- HS3ST5 (heparan sulfate-glucosamine 3-sulfotransferase 5)
- PTPN5 (protein tyrosine phosphatase non-receptor type 5)
- CNTFR (ciliary neurotrophic factor receptor)
- TTBK1 (tau tubulin kinase 1)
- SLITRK3 (SLIT and NTRK like family member 3)
- LRFN5 (leucine rich repeat and fibronectin type III domain containing 5)
- GUCY1A2 (guanylate cyclase 1 soluble subunit alpha 2)
- RELN (reelin)
- ADGRB3 (adhesion G protein-coupled receptor B3)
- GRIA4 (glutamate ionotropic receptor AMPA type subunit 4)
- ARNT2 (aryl hydrocarbon receptor nuclear translocator 2)
- MAGI2 (membrane associated guanylate kinase, WW and PDZ domain containing 2)
- MMD2 (monocyte to macrophage differentiation associated 2)
- NRXN1 (neurexin 1)
- TMEFF2 (transmembrane protein with EGF like and two follistatin like domains 2)
- NOVA1 (NOVA alternative splicing regulator 1)
- BRINP2 (BMP/retinoic acid inducible neural specific 2)
- RGS7BP (regulator of G protein signaling 7 binding protein)
- CNTN2 (contactin 2)
- LRRC3B (leucine rich repeat containing 3B)
- KCNC1 (potassium voltage-gated channel subfamily C member 1)
- GABRB1 (gamma-aminobutyric acid type A receptor subunit beta1)
- TCEAL5 (transcription elongation factor A like 5)
- CLVS2 (clavesin 2)
- GABRG1 (gamma-aminobutyric acid type A receptor subunit gamma1)
- TRPC3 (transient receptor potential cation channel subfamily C member 3)
- TCEAL7 (transcription elongation factor A like 7)
- CSRNP3 (cysteine and serine rich nuclear protein 3)
- LRCH2 (leucine rich repeats and calponin homology domain containing 2)
- RUNX1T1 (RUNX1 partner transcriptional co-repressor 1)
- GAP43 (growth associated protein 43)
- LRRTM1 (leucine rich repeat transmembrane neuronal 1)
- NXPH1 (neurexophilin 1)
- GRID2 (glutamate ionotropic receptor delta type subunit 2)
- OPCML (opioid binding protein/cell adhesion molecule like)
- CADM2 (cell adhesion molecule 2)
- RGS7 (regulator of G protein signaling 7)
- SCN2A (sodium voltage-gated channel alpha subunit 2)
- KCNIP1 (potassium voltage-gated channel interacting protein 1)
- KCTD8 (potassium channel tetramerization domain containing 8)
- SYNPR (synaptoporin)
- OLFM3 (olfactomedin 3)
- PLP1 (proteolipid protein 1)
- ATP2B2 (ATPase plasma membrane Ca2+ transporting 2)
- CHN1 (chimerin 1)
- ADCYAP1R1 (ADCYAP receptor type I)
- BRINP1 (BMP/retinoic acid inducible neural specific 1)
- DCLK1 (doublecortin like kinase 1)
- ATRNL1 (attractin like 1)
- SCRT1 (scratch family transcriptional repressor 1)
- ASXL3 (ASXL transcriptional regulator 3)
- NLGN1 (neuroligin 1)
